Thymic stromal lymphopoietin (TSLP)
Therapeutic Target Database, successful target

Gene: TSLP
Synonyms: Thymic stromal lymphopoietin
Function: Isoform 1: Cytokine that induces the release of T-cell-attracting chemokines from monocytes and, in particular, enhances the maturation of CD11c(+) dendritic cells. Can induce allergic inflammation by directly activating mast cells.

Drugs by highest clinical status
Approved: Tezepelumab
IND submitted: A378
Phase 2: MEDI9929 (modulator); CSJ117
Phase 1: AMG 104; AZD8630; SAR443765; PF-07275315
